GO term: tartrate metabolic process
Species: Mus musculus
Database: Gene Ontology annotations
Description: The chemical reactions and pathways involving tartrate.
Identifier: GO:1901275
Synonyms: tartrate metabolism
Parent terms: is a carbohydrate metabolic process; is a dicarboxylic acid metabolic process
Aspect: biological process
Evidence codes: ISO sequence orthology; ISS sequence or structural similarity

Genes annotated directly (1):
- D2hgdh (D-2-hydroxyglutarate dehydrogenase): involved in, ISS; ISO
